Organism: Homo sapiens
Source: ChEA3 tissue library, skin
Content: genes co-expressed with the factor in samples of this tissue

Co-expressed genes (300):
RPL26L1 MRPS18C PHPT1 UROD SMUG1 RP11-196I18.3 FAM229B TIPIN PRR34 STRADA RPL12P41 DNAJC8 PWP1 MED10 Z97634.3 SURF1 RPS8P3 RPL29P33 ACBD6 NRM FKBP3 MTCO2P22 MTND3P25 RP4-657E11.10 ARSK
SLC25A15 ST7L GNB5 EEF1A1P2 SOCS5P3 RPS26P3 MTCO1P15 LAMTOR5 EEF1A1P31 INKA2 ZC3HC1 HMGB3P20 DAP3P2 AC098614.1 AC013470.8 RP4-604A21.1 RP11-586D5.3 IFITM9P AMD1P2 NDUFB8 COPS6 MTCO1P6 PPIE OST4 GTF2H2B
MTCO1P53 PHF11 MRPL32 BEX3 GPR26 RP11-1110J8.1 IFITM3 IFITM2 AC013262.1 AMD1P4 EEF1A1P25 MED15P9 ANXA2P2 RP11-529J17.3 LL22NC03-80A10.6 MTND4P35 RPS7P4 QRSL1 SMIM26 RP11-64K7.1 ATP5PO RAB13 FIBP FCRL2 SMIM30
TMEM258 PSME1 FAM9B MRPS31P2 TLL2 APOBEC3D RPL5P18 EHD3 AP3S2 EIF3I MRPL22 CIROZ MTND4P6 NBDY PLA2G10 TRAPPC2L PINLYP EMC7 PSMB1 RP11-234B24.6 WASHC3 NUDT5 RAD52 CCDC167 FTLP3
MTCYBP19 COX14 CTD-2192J16.15 TOMM34 PA2G4P2 RP11-467L13.5 PSMB5 AC022210.2 PSMD10P2 RPS18P12 MRPL10 RP11-820K3.3 DPY30 USP29 RP11-333E13.4 B3GNT6 ELAC1 RPS26P56 MRPS33 RP11-420J11.1 RP11-849F2.10 PSMA4 KCP TMEM179B RP11-229P13.2
EEF1A1P14 RP4-612B15.2 MRPL36 PSMB2 PSMA5 TPI1 ACAT2 LYL1 SRI RPL10AP2 ATAD3C COA3 EEF1A1P8 CHMP4A LDHBP1 ITGA2B NDUFA6 CDHR4 MT2P1 SRP14 XKR5 ATP5MC2 MDH1 EIF5AL1 PSMB3
KGD4 NDUFC2-KCTD14 APOBEC3C EMC3-AS1 DNAJC19 NSMCE1 IARS2P1 ABCA17P PSMG3 RP11-367G18.2 EEF1A1P19 UQCC2 FMO9P IPO4 PSME2 RP11-500M8.7 COX6A1 PRDX2 PET100 MARCKSL1P2 PNKD CDC123 NDUFV2P1 MED11 EEF1A1P28
PTRHD1 COMMD1 RPL5P8 RP11-791G16.2 RPP21 CH17-125A10.1 SKP1 ZNF277 MRPS21 SH3BGRL3 PSMB6 MRPL48 MT1L RP11-345J13.1 NDUFA12 MPV17 ATRAID GAPDHP1 NCR1 GPN1 EXOSC1 NDUFB4 RP11-9D8.1 SLC25A5P1 MYL12B
DGUOK SDF2 PFDN4 PARK7 RP11-49K24.6 RP11-288E14.2 C14orf119 RABEPK RPS16P9 POLR2G SLC36A2 DAD1 RPL23AP87 NOP10 RP11-439L8.2 ARHGAP42P4 PACRG SNU13 POMP AC024592.12 RP11-553P9.1 ESD STK32C EEF1GP1 NDUFA3
MTND1P10 POLR3K MTCO3P21 COMMD3-BMI1 ATP5MC1 SCNM1 AC006509.7 ANXA2P3 AC111200.2 PDE6B NDUFB9 MRPS18B AC018738.2 LSM12 ARL3 PSME2P2 CTNNBL1 SNRPC EEF1A1P9 CELP BRK1 CDC26 TMEM256 ROMO1 PRDX3
NDUFA7 NDUFC1 AC079248.1 IFT25 TFB1M C8orf76 SCAMP3 SARNP MEA1 RPL21P7 RP9P SPCS2P4 FLAD1 MPND FKBP1C SEZ6 SYNJ2BP-COX16 ADSL RP11-169K16.8 LAMTOR2 TMEM35B SUMO1 EEF1A1P1 MMADHC CYP4F62P
AC010886.2 RP5-1063M23.3 EEF1A1P22 RP11-778D9.4 ACOXL CDH17 ZNF90P3 NAA20 SSBP1 CHURC1-FNTB MTCO1P2 RP11-69L16.5 PDZD11 PIAS3 PIGBOS1 AKIP1 EXOSC7 ARID5B PSENEN NEDD8 ZNF2 HSBP1 ZCWPW2 RP11-454L9.2 SRPRB

Transcription factor: THYN1 (thymocyte nuclear protein 1)
